SWI/SNF Complex (GO:0016514)
Homo sapiens, Enrichr library GO Cellular Component 2026

Set type: genes annotated to a Gene Ontology cellular component
Resource: http://www.geneontology.org/

Genes (26):
SMARCA2, RB1, SMARCC1, BRD9, SMARCE1, SMARCD2, BCL7A, SS18, NCR1, BCL11B, SMARCD1, ARID2, SMARCB1, BCL7C, PBRM1, SMARCC2, BCL7B, ACTL6B, SMARCD3, BICRA, BCL11A, ACTL6A, SMARCA4, ARID1B, BICRAL,
ARID1A
